# Predisposition to invasive fungal disease due to CARD9 deficiency

Organism: Homo sapiens
Source: Orphanet rare diseases and associated genes

A rare, genetic primary immunodeficiency characterized by increased susceptibility to fungal infections, typically manifesting as recurrent, chronic mucocutaneous candidiasis, systemic candidiasis with meningoencephalitis, and deep dermatophystosis with dermatophytes invading skin, hair, nails, lymph nodes, and brain, resulting in erythematosquamous lesions, nodular subcutaneous or ulcerative infiltrations, severe onychomycosis, and lymphadenopathy.

Associated genes (1):
- CARD9 (caspase recruitment domain family member 9): disease-causing germline mutation(s), PMID:19864672 PMID:24131138

Identifier: ORPHA:457088
Parent terms: is a Genetic susceptibility to infections due to particular pathogens
